DNA-methyltransferase activity
Macaca mulatta, Gene Ontology annotations

Catalysis of the transfer of a methyl group to a DNA molecule.

Identifier: GO:0009008
Synonyms: deoxyribonucleate methylase activity; deoxyribonucleate methyltransferase activity; deoxyribonucleic acid methylase activity; deoxyribonucleic acid methyltransferase activity; DNA methyltransferase activity; DNA transmethylase activity
Parent terms: is a methyltransferase activity; is a catalytic activity, acting on DNA
Child terms with annotated genes: DNA (cytosine-5-)-methyltransferase activity (3); site-specific DNA-methyltransferase (adenine-specific) activity (2)
Aspect: molecular function
Evidence codes: IEA electronic annotation

Genes annotated directly (2):
- DNMT1 (DNA methyltransferase 1): enables, IEA
- DNMT3B (DNA methyltransferase 3 beta): enables, IEA

Further genes annotated to more specific terms (3):
DNMT3A, HEMK2, METTL4
